Open wound of nose and sinus
Homo sapiens, Enrichr library PheWeb 2019

Set type: genes mapped to variants associated with a trait
Resource: http://pheweb.sph.umich.edu/

Genes (19):
AC005549.3 AGPAT4 CHODL CSMD1 FAM24A FAM24B FBN3 GNL3L HSDL2 MAGED2 MMP17 NCAM2 PFKFB1 SGCZ SPEF2 SRBD1 ST6GAL1 TRO ZWINT
